GO term: protease binding
Species: Xenopus tropicalis
Database: Gene Ontology annotations
Description: Binding to a protease or a peptidase.
Identifier: GO:0002020
Parent terms: is a enzyme binding
Child terms with annotated genes: caspase binding (1)
Aspect: molecular function
Evidence codes: IBA biological aspect of ancestor; IEA electronic annotation

Genes annotated directly (2):
- LOC105946425 (uncharacterized LOC105946425): enables, IEA
- cradd (CASP2 and RIPK1 domain containing adaptor with death, gene 1): enables, IEA

Genes annotated directly: enables, IBA (4):
nfrkb, flot1, flot2, LOC100490322

Further genes annotated to more specific terms (1):
casp3
